Phenotype: decreased transcription from SRE promoter
Species: Schizosaccharomyces pombe
Database: PomBase single-locus phenotype annotations
Description: A cellular process phenotype observed in the vegetative growth phase of the life cycle in which transcription from a promoter that contains one or more sterol regulatory elements (SREs) occurs to a lower extent than normal.
Identifier: FYPO:0003251
Synonyms: decreased transcription from SRE promoter during vegetative growth; decreased transcription from SRE-containing promoter; decreased transcription from sterol regulatory element-containing promoter; reduced transcription from SRE promoter
Parent terms: is a decreased transcription from RNA polymerase II promoter during vegetative growth

Genes whose perturbation gives this phenotype (5):
- ssp2 (AMP-activated serine/threonine-protein kinase catalytic subunit Ssp2): ssp2delta (deletion, reporter gene assay) PMID:32053662
- ofd1 (2-oxoglutarate and Fe(2+) dioxygenase domain-containing protein 1): ofd1+ (wild_type, Overexpression, reporter gene assay) PMID:24327658
- sre1 (transcription factor Sre1): sre1delta (deletion, transcript expression level) PMID:16537923
- hhp2 (serine/threonine protein kinase (CK1 family) Hhp2): hhp2+ (wild_type, Overexpression, reporter gene assay) PMID:24327658
- tom70 (TOM complex subunit Tom70): tom70+ (wild_type, Overexpression, reporter gene assay) PMID:24327658
